Gene list: skeletal muscle cell differentiation
Species: Homo sapiens
Database: Harmonizome dataset GO Biological Process Annotations 2023
Description: The process in which a relatively unspecialized cell acquires specialized features of a skeletal muscle cell, a somatic cell located in skeletal muscle. (Gene Ontology, GO_0035914)
Link: http://amigo.geneontology.org/amigo/term/GO_0035914
Set type: biological process
Association: gene-biological process associations from curated gene annotations
Measurement: association by literature curation

Genes (7):
EGR2, KLHL40, KLHL41, LEMD2, MEGF10, MYLK2, SIX4
